histamine oxidase activity
Rattus norvegicus, Gene Ontology annotations

Catalysis of the reaction: H2O + histamine + O2 = H2O2 + imidazole-4-acetaldehyde + NH4+.

Identifier: GO:0052598
Synonyms: 1H-Imidazole-4-ethanamine oxidase activity; 1H-Imidazole-4-ethanamine:oxygen oxidoreductase (deaminating) activity; histamine:oxygen oxidoreductase (deaminating) activity
Parent terms: is a diamine oxidase activity
Aspect: molecular function
Evidence codes: IEA electronic annotation; ISO sequence orthology; ISS sequence or structural similarity

Genes annotated directly (1):
- Aoc1 (amine oxidase, copper containing 1): enables, ISS; IEA; ISO
